Kinase: STK39 (serine/threonine kinase 39)
Species: Homo sapiens
Database: KEA3, mentha library
Content: binding partners from mentha

Interacting proteins (34):
LMTK1, TSC22D4, MCM2, CDC25B, STK39, RELL2, KLRG2, MBP, LAMP2, WNK4, ARX, FKBP9, GSN, SLC12A2, PSG1, EHD1, NOL3, RELL1, API5, TSC22D2, MAPK14, ST8SIA4, ATL2, CAB39, RHOA,
OTOF, CTNNB1, PTGIR, RELT, HSPH1, HSCB, SLC12A6, SPP1, TOMM22
